Organism: Danio rerio
Source: Alliance of Genome Resources curated wild-type expression
Aspect: zebrafish anatomy

Genes expressed here (7):
- fgfr1b (fibroblast growth factor receptor 1b): (Adult, RT-PCR) PMID:23350700
- il17rd (interleukin 17 receptor D): (Adult, RT-PCR) PMID:23350700
- fgfr3 (fibroblast growth factor receptor 3): (Adult, RT-PCR) PMID:23350700
- fgfr2 (fibroblast growth factor receptor 2): (Adult, RT-PCR) PMID:23350700
- fgfr1a (fibroblast growth factor receptor 1a): (Adult, RT-PCR) PMID:23350700
- fgfr4 (fibroblast growth factor receptor 4): (Adult, RT-PCR) PMID:23350700
- etv4 (ETS variant transcription factor 4): (Adult, RT-PCR) PMID:23350700

Structure: maxillary barbel
Barbel that is attached to the distal end of the maxilla and that originates on the side of the mouth. Maxillary barbel is paired. Maxillary barbel has considerable range of motion, with contraction and protraction motivated by maxillary blood sinus. The maxillary barbel integument has taste buds. Capable of regeneration.
Identifier: ZFA:0005408
Synonyms: ZMB
Parent terms: is a barbel; is a multi-tissue structure; part of head
